Organism: Mus musculus
Source: Alliance of Genome Resources curated wild-type expression
Aspect: anatomical structure

Genes expressed here (7):
- Adamts15 (ADAM metallopeptidase with thrombospondin type 1 motif 15): (TS19, RNA in situ) PMID:29625437
- Adamts16 (ADAM metallopeptidase with thrombospondin type 1 motif 16): (TS19, RNA in situ) PMID:29625437
- Fat1 (FAT atypical cadherin 1): (TS20, RNA in situ) PMID:30862798; (TS19, RNA in situ) PMID:30862798
- Fat4 (FAT atypical cadherin 4): (TS20, RNA in situ) PMID:30862798; (TS19, RNA in situ) PMID:30862798
- Ntn1 (netrin 1): (TS19, immunohistochemistry) PMID:9331350
- Pax2 (paired box 2): (TS20, RNA in situ) PMID:8951055
- Zfp503 (zinc finger protein 503): (TS19, RNA in situ) PMID:19171890

Structure: optic fissure
Identifier: EMAPA:17166
Parent terms: part of optic stalk
